Disease: ovarian dysgenesis 4
Species: Homo sapiens
Database: Rat Genome Database disease ontology annotations
Description: A 46 XX gonadal dysgenesis that has material basis in homozygous mutation in the MCM9 gene on chromosome 6q22.
Identifier: DOID:0080496
Synonyms: 46,XX OVARIAN DYSGENESIS-SHORT STATURE SYNDROME; ODG4
Parent terms: is a autosomal recessive disease; is a 46 XX gonadal dysgenesis
Evidence codes: IAGP association of genotype and phenotype

Genes annotated directly (1):
- MCM9 (minichromosome maintenance 9 homologous recombination repair factor): IAGP from ClinVar; IAGP from OMIM; IAGP from ClinVar PMID:28492532
